# nimodipine

Organism: Homo sapiens
Source: DSigDB
Evidence: text mining of abstracts

Genes named with it (15):
- ACSM3 (acyl-CoA synthetase medium chain family member 3): PMID 21125440, 21311378, 23091662, 22694164, 22262041, 23295631
- APP (amyloid beta precursor protein): PMID 22718277, 21442216, 21442216, 21442216, 21442216, 22985635
- ATP8A2 (ATPase phospholipid transporting 8A2): PMID 22831460, 22917477, 22386494, 23892229, 20221276, 22414808
- BCL2 (BCL2 apoptosis regulator): PMID 22260021, 24595452, 24066599, 22207211, 23716891, 23227544
- CACNA1S (calcium voltage-gated channel subunit alpha1 S): PMID 22151796, 21869451, 19523715, 24913106, 23287786, 22555956
- CASP3 (caspase 3): PMID 19719747, 23944059, 24601951, 24595452, 24066599, 22677442
- CDT1 (chromatin licensing and DNA replication factor 1): PMID 23412420, 23112426, 23112426, 22001996, 23600383, 23600383
- CYREN (cell cycle regulator of NHEJ): PMID 22288148, 21436228, 22814980, 22475399, 21205550, 24473849
- DDR2 (discoidin domain receptor tyrosine kinase 2): PMID 22543703, 24982719, 24601951, 22917477, 23262196, 23262196
- EDN1 (endothelin 1): PMID 20456838, 20456838, 22415353, 22985635, 24173596, 24173596
- INS (insulin): PMID 20645509, 22682629, 23192428, 20643769, 23825809, 22009371
- LDHA (lactate dehydrogenase A): PMID 21246832, 24601951, 22677442, 23950597, 19931297, 24036210
- RHO (rhodopsin): PMID 21874629, 22527734, 23126272, 23772111, 23118520, 23716891
- SLC25A20 (solute carrier family 25 member 20): PMID 22098477, 20955764, 22366429, 20506831, 24386821, 24963614
- TNF (tumor necrosis factor): PMID 21977867, 21977867, 20691471, 24364890, 19931297, 23227544
